GO term: androgen metabolic process
Species: Xenopus tropicalis
Database: Gene Ontology annotations
Description: The chemical reactions and pathways involving androgens, C19 steroid hormones that can stimulate the development of male sexual characteristics.
Identifier: GO:0008209
Synonyms: androgen metabolism
Parent terms: is a steroid metabolic process; is a hormone metabolic process
Child terms with annotated genes: androgen biosynthetic process (3)
Aspect: biological process
Evidence codes: IBA biological aspect of ancestor

Genes annotated directly (1):
- hsd17b10 (hydroxysteroid (17-beta) dehydrogenase 10): involved in, IBA

Further genes annotated to more specific terms (3):
hsd17b2 srd5a2 srd5a1
